MGI Mammalian Phenotype Level 4 2024
Organism: Mus musculus
Source: Enrichr
Each entry lists genes associated with a phenotype.

## Increased Heart Ventricle Muscle Contractility MP:0005600
Genes: Ednrb, Nos3, Anxa6, Gata5, Nos1, Mmp9, Pdc

## Increased Hematopoietic Stem Cell Proliferation MP:0011902
Genes: Spi1, THUMPD3-AS1, Bloc1s2, Rpl27a, Ang, Ociad1, Phf19, Matn4

## Increased Hemoglobin Concentration Distribution Width MP:0008850
Genes: Add1, Kmt2e, Zfpm1, Prdx1, Rasa3, Kcnn4, Ank1, Ahsp

## Increased Hepatic Glucose Production MP:0020102
Genes: Baiap2l1, Dusp1, Wdfy2, Nucb2, Alkbh7, Ccar2

## Increased Hindbrain Apoptosis MP:0012261
Genes: Vac14, Luzp1, Megf10, Bcl10, Pitpna, Fbln1, Hoxa1

## Increased Incidence Of Tumors By UV-induction MP:0004501
Genes: Ercc2, Gadd45a, E2f1, Ercc8, Ptch1, Xpa, Xpc, Polh

## Increased Inner Canthal Distance MP:0030166
Genes: Map2k1, Mmp2, Limk2, Ptpn11, Rreb1, Frem1

## Increased Interferon-Alpha Secretion MP:0008562
Genes: Ddx19b, Trim29, Unc93b1, Dhx58, Tank, Rnf122

## Increased Interscapular Fat Pad Weight MP:0009294
Genes: Ghr, Brd2, Hdc, Lep, Gnas, Pparg, Pnpla2

## Increased Lactate Dehydrogenase Level MP:0002944
Genes: Pfkm, Slc1a1, Epc1, Slc1a3, Nfe2l2, Elk4

## Increased Left Ventricle Systolic Pressure MP:0003820
Genes: Wrn, Nos3, S100a1, Fstl3, Ttn, Egfr, Slc8a1, Raf1

## Increased Liver Free Fatty Acids Level MP:0010359
Genes: Fads3, Kmt2b, Adck2, Neu2, Plin5, Sidt2

## Increased Macrophage Apoptosis MP:0011080
Genes: Lgals3, Mmd, Muc5b, Fos, Peli2, Pctp, Trem2, Slc29a3

## Increased Macrophage Derived Foam Cell Number MP:0004778
Genes: Pla2g15, Adgrf5, Smpd1, Abcg1, Npc1, Asah1, Ldlr

## Increased Mammary Gland Apoptosis MP:0014126
Genes: Foxa1, Ccne1, Bsx, Erbb3, Bhlha15, Brca1, Mrtfa, Slc30a2

## Increased Mammary Gland Epithelial Cell Proliferation MP:0010173
Genes: Ddr1, Cebpd, Ccne1, Brca1, Slc30a2, Robo1

## Increased Mast Cell Number MP:0000324
Genes: Lyn, Kitl, Spred1, Kit, Enpp3, Agr2, Sele, Fbn1

## Increased Mechanical Nociceptive Threshold MP:0020955
Genes: Usp14, Zfhx2, Gria1, Mmp16, Stmn2, Atpsckmt, Tecpr2

## Increased Memory CD4-positive, CD25-positive, Alpha-Beta Regulatory T Cell Number MP:0013430
Genes: Cttnbp2, Cog6, Gmds, Hbs1l, Arpc1b, Pclaf, Bach2, Pepd

## Increased Memory-Marker NK Cell Number MP:0013427
Genes: Cxcr2, Tmem127, Cog6, Gmds, Arpc1b, Sik3, Bach2, Pepd

## Increased Miniature Excitatory Postsynaptic Current Amplitude MP:0014373
Genes: Atad1, Syngap1, Fmr1, Eif4ebp2, Cacng2, Ank2, Cd44

## Increased Miscarriage Rate MP:0031434
Genes: Foxa2, Stat5b, Fgg, Mecom, Itgb3, Slc13a1, Antxr2, Tyr

## Increased Mitochondrial DNA Content MP:0030937
Genes: Mettl15, Sucla2, Mrps12, Clpp, Pdss2, Gdap1

## Increased Myocardial Fiber Number MP:0006321
Genes: Cdkn1b, Tmem11, Emd, Abl1, Kras, Hopx

## Increased Number Of Heinz Bodies MP:0011171
Genes: Mir144, Hbb, Prdx2, Eif2ak1, Mir451a, Ahsp

## Increased Osteoblast Proliferation MP:0030438
Genes: Notch3, Axin2, Fgfr1, Htr1b, Mir185, Sostdc1, Runx2

## Increased Osteoid Volume MP:0010926
Genes: Ifitm5, Vdr, Dmp1, Ano6, Islr, Snx10

## Increased Ovary Apoptosis MP:0013507
Genes: Sun1, Figla, Lhx8, Tet1, Cyp19a1, Meiob

## Increased Pancreas Tumor Incidence MP:0009153
Genes: Pcsk2, Gcgr, Nsmce2, Tnk1, Ndrg2, Sirt2, Men1, Trp53

## Increased Pancreas Weight MP:0009108
Genes: Epgn, Gcgr, Lep, Ctrb1, Oprm1, Gcg, Grb10, Wdr13

## Increased Pancreatic Beta Cell Apoptosis MP:0014117
Genes: Aldh1b1, Bad, Sec61a1, Col5a3, Tgfbi, Pdx1, Alx3, Uox

## Increased Pancreatic Islet Cell Apoptosis MP:0014121
Genes: Kcnh6, Aldh1b1, Col5a3, Lepr, Cd38, INS, Clock

## Increased Placenta Apoptosis MP:0009658
Genes: Slk, Mecp2, Apela, Ssr3, Adm, Pnpla6

## Increased Post-Tetanic Potentiation MP:0002923
Genes: Crebbp, Pde4b, Add2, Nrgn, Agrn, Stx1a

## Increased Primordial Germ Cell Apoptosis MP:0030935
Genes: Brip1, Kitl, Rest, Wnt5a, Ror2, Kctd19, Faap100, Mad2l2

## Increased Primordial Ovarian Follicle Number MP:0011120
Genes: Prop1, Smad3, Eef2k, Casp2, Tbpl2, Ahr, Atr

## Increased Prostate Gland Weight MP:0004961
Genes: Lhcgr, Akap12, Eaf2, Scrib, Cyp19a1, Fgfr2

## Increased Prostate Intraepithelial Neoplasia Incidence MP:0009219
Genes: Eaf2, Nbn, Nkx3-1, Pten, Acp3, Ldah, Msmb

## Increased Pulmonary Alveolus Wall Thickness MP:0014473
Genes: Crb3, Spta1, Dkc1, Glce, Nabp2, Pecam1, Psen2

## Increased Quadriceps Weight MP:0010226
Genes: Trim63, Igfbp3, Inhba, Dmd, Mstn, Sspn, Trim55

